Organism: Homo sapiens
Source: Gene Ontology annotations
Aspect: molecular function
Evidence codes: IBA biological aspect of ancestor; IDA direct assay; IEA electronic annotation; ISS sequence or structural similarity; TAS traceable author statement

Genes annotated directly (23):
- CDY2A (chromodomain Y-linked 2A): enables, IBA
- TNRC18 (trinucleotide repeat containing 18): enables, IDA (part of transposable element silencing by heterochromatin formation) PMID:37938770
- RRP8 (ribosomal RNA processing 8): enables, TAS PMID:18485871
- CDYL2 (chromodomain Y like 2): enables, IEA
- CBX2 (chromobox 2): enables, IBA; IEA
- CDYL (chromodomain Y like): enables, IBA
- CBX1 (chromobox 1): enables, IDA PMID:41094145; IEA
- BRD3 (bromodomain containing 3): enables, IDA PMID:32895492
- UHRF2 (ubiquitin like with PHD and ring finger domains 2): enables, TAS PMID:27129234; IEA
- CBX5 (chromobox 5): enables, IDA PMID:11242053; IDA PMID:19783980; IDA PMID:21029866; IDA (has input ASB7; part of protein localization to heterochromatin) PMID:40440427; 1 more
- HLTF (helicase like transcription factor): enables, IDA PMID:40680746
- SUV39H2 (SUV39H2 histone lysine methyltransferase): enables, IDA (part of heterochromatin formation; occurs in pericentric heterochromatin; directly positively regulates histone H3K9 trimethyltransferase activity) PMID:41094145
- SUZ12 (SUZ12 polycomb repressive complex 2 subunit): enables, IDA PMID:21029866
- FGF2 (fibroblast growth factor 2): enables, IEA
- SETDB1 (SET domain bifurcated histone lysine methyltransferase 1): enables, IDA PMID:29234025
- PHF13 (PHD finger protein 13): enables, IDA PMID:23034801
- UHRF1 (ubiquitin like with PHD and ring finger domains 1): enables, IDA PMID:17967883; IDA PMID:21029866; IDA PMID:21489993; IDA PMID:23022729; 3 more
- MPHOSPH8 (M-phase phosphoprotein 8): enables, IDA PMID:20871592; IDA PMID:39638237; IBA
- HDGFL2 (HDGF like 2): enables, IDA PMID:26721387; IBA
- CDY1 (chromodomain Y-linked 1): enables, IDA PMID:18450745; IBA
- ATRX (ATRX chromatin remodeler): enables, IDA PMID:21421568
- CBX3 (chromobox 3): enables, IDA PMID:11242053; IEA
- DPPA3 (developmental pluripotency associated 3): enables, ISS; IBA

Shown not to apply (1):
- DPF2 (double PHD fingers 2): enables, IDA PMID:29429572

GO term: histone H3K9me2/3 reader activity
A histone reader that recognizes a histone H3 trimethylated at lysine 9. In some organisms, there is only H3K9me2, not H3K9me3, but this modification is recognized by homologous readers.
Identifier: GO:0062072
Parent terms: is a histone H3 reader activity
